Organism: Homo sapiens
Source: HGNC gene groups

Members (7):
SPTBN2, SPTBN1, SPTAN1, SPTB, SPTA1, SPTBN4, SPTBN5

Gene group: Spectrins (SPT)
Spectrin is a cytoskeletal protein that lines the intracellular side of the plasma membrane in eukaryotic cells. The protein is named spectrin since it was first isolated as a major protein component of human red blood cells which had been treated with mild detergents; the detergents lysed the cells and the hemoglobin and other cytoplasmic components were washed out. In the light microscope the basic shape of the red blood cell could still be seen as the spectrin containing submembranous cytoskeleton preserved the shape of the cell in outline. This became known as a red blood cell 'ghost', and so the major protein of the ghost was named spectrin. Spectrin forms pentagonal or hexagonal arrangements, forming a scaffolding and playing an important role in maintenance of plasma membrane integrity and cytoskeletal structure. The hexagonal arrangements are formed by tetramers of spectrin subunits associating with short actin filaments at either end of the tetramer. These short actin filaments act as junctional complexes allowing the formation of the hexagonal mesh.  In certain types of brain injury such as diffuse axonal injury, spectrin is irreversibly cleaved by the proteolytic enzyme calpain, destroying the cytoskeleton. Spectrin cleavage causes the membrane to form blebs and ultimately to be degraded, usually leading to the death of the cell. Spectrin subunits may also be cleaved by caspase family enzymes, and calpain and caspase produce different spectrin breakdown products which can be detected by western blotting with appropriate antibodies. Calpain cleavage may indicate activation of necrosis, while caspase cleavage may indicate apoptosis.
Identifier: HGNC group 1113
Parent terms: subgroup of Spectrin repeat containing
